microRNA set: blood specific
Species: Homo sapiens
Database: miEAA, isomiRdb Tissue specific mature

microRNAs (29):
hsa-miR-129-5p, hsa-miR-137-5p, hsa-miR-150-5p, hsa-miR-15b-3p, hsa-miR-18a-3p, hsa-miR-302a-3p, hsa-miR-302a-5p, hsa-miR-302b-3p, hsa-miR-302b-5p, hsa-miR-302c-3p, hsa-miR-302c-5p, hsa-miR-302d-3p, hsa-miR-3085-3p, hsa-miR-3615, hsa-miR-367-3p, hsa-miR-3940-3p, hsa-miR-425-5p, hsa-miR-4285, hsa-miR-451a, hsa-miR-484, hsa-miR-486-5p, hsa-miR-576-5p, hsa-miR-6529-3p, hsa-miR-6529-5p, hsa-miR-708-3p,
hsa-miR-760, hsa-miR-92a-3p, hsa-miR-93-3p, hsa-miR-942-5p
